bounding membrane of organelle
Macaca mulatta, Gene Ontology annotations

The lipid bilayer that forms the outer-most layer of an organelle.

Identifier: GO:0098588
Parent terms: is a organelle membrane
Child terms with annotated genes: Golgi membrane (492); vacuolar membrane (350); endosome membrane (462); transport vesicle membrane (197); Golgi-associated vesicle membrane (44); coated vesicle membrane (139); endocytic vesicle membrane (91); secretory granule membrane (76); rough endoplasmic reticulum membrane (17); smooth endoplasmic reticulum membrane (5); platelet dense tubular network membrane (8); microbody membrane (43); organelle outer membrane (207); sarcoplasmic reticulum membrane (28); cis-Golgi network membrane (33); endoplasmic reticulum-Golgi intermediate compartment membrane (30); ciliary membrane (80); pigment granule membrane (20); omegasome membrane (4)
Aspect: cellular component
Further genes annotated only to more specific terms: 1614
Evidence codes: IEA electronic annotation

Genes annotated directly: located in, IEA (29):
TMEM163, SYT7, CLCN7, APPL2, WNT3, RAB28, ATP6AP2, RAB26, LAMTOR3, SEC22B, APPL1, VTI1A, RAP2B, CRACR2A, PIGR, ATP8A1, RAP2C, PRKN, TYRP1, VPS16, RAB44, RAP2A, RAB24, COPG2, VAMP4,
LAMP3, ATP6AP1, SLC2A13, GOSR2
